GO term: poly(A)+ mRNA export from nucleus
Species: Bos taurus
Database: Gene Ontology annotations
Description: The directed movement of poly(A)+ mRNA out of the nucleus into the cytoplasm.
Identifier: GO:0016973
Synonyms: poly(A) mRNA export from nucleus; poly(A)+ mRNA export from cell nucleus; poly(A)+ mRNA export out of nucleus; poly(A)+ mRNA transport from nucleus to cytoplasm; poly(A)+ mRNA-nucleus export
Parent terms: is a mRNA export from nucleus
Aspect: biological process
Evidence codes: IBA biological aspect of ancestor; IEA electronic annotation; ISS sequence or structural similarity

Genes annotated directly (7):
- ENY2 (ENY2 transcription and export complex 2 subunit): involved in, ISS; IBA
- GLE1 (GLE1 RNA export mediator): involved in, IEA; IBA
- MCM3AP (minichromosome maintenance complex component 3 associated protein): involved in, IEA
- PABPN1 (poly(A) binding protein nuclear 1): involved in, IEA
- PCID2 (PCI domain containing 2): involved in, IEA; ISS; IBA
- POLDIP3 (DNA polymerase delta interacting protein 3): involved in, IEA
- THOC2 (THO complex subunit 2): involved in, IBA; IEA

Genes annotated directly: involved in, IBA (14):
RAN NUP160 NUP93 NXT2 ZC3H11D LOC785244 G5E619 LOC132346044 NUP133 DDX25 DDX19A NXF3 NXT1 NXF1
